Organism: Caenorhabditis elegans
Source: WormEnrichr library Phenotypes WormBase 2018
Set type: genes associated with a phenotype

Genes (18):
csn-5 elli-1 epg-3 epg-4 glh-1 larp-1 meg-1 mex-5 mex-6 npp-10 npp-7 npp-8 npp-9 oma-1 oma-2 par-1 par-2 par-3

Gene list: P granule defective WBPhenotype:0001301
